HutC iModulon
Pseudomonas aeruginosa PAO1, iModulonDB, dataset precise411

Regulator: HutC
Function: Histidine utilization
Category: Amino Acid and Nucleotide Biosynthesis
Overlap with the known regulon: precision 72%, recall 100%
Method: independent component analysis of an RNA expression compendium
Expression variance explained: 0.70%

Member genes:
- hpd (PA0865): 4-hydroxyphenylpyruvate dioxygenase [Amino acid transport and metabolism]
- PA5089: hypothetical protein [Lipid transport and metabolism]
- PA5090: hypothetical protein [Intracellular trafficking, secretion, and vesicular transport]
- hutG (PA5091): N-formylglutamate amidohydrolase [Amino acid transport and metabolism]
- hutI (PA5092): imidazolonepropionase [Secondary metabolites biosynthesis, transport, and catabolism]
- PA5093: histidine/phenylalanine ammonia-lyase [Amino acid transport and metabolism]
- PA5094: ABC transporter ATP-binding protein [Amino acid transport and metabolism]
- PA5095: ABC transporter permease [Amino acid transport and metabolism]
- PA5096: ABC transporter [Amino acid transport and metabolism]
- PA5097: amino acid permease [Amino acid transport and metabolism]
- hutH (PA5098): histidine ammonia-lyase [Amino acid transport and metabolism]
- PA5099: transporter [Intracellular trafficking, secretion, and vesicular transport]
- hutU (PA5100): urocanate hydratase [Amino acid transport and metabolism]
- PA5104: hypothetical protein [Function unknown]
- hutC (PA5105): histidine utilization repressor HutC [Transcription]
- PA5106: N-formimino-L-glutamate deiminase [Nucleotide transport and metabolism]
- PA5180: hypothetical protein [Energy production and conversion]
- PA5181: oxidoreductase [Energy production and conversion]
